# PMC2666381__F1

Organism: Homo sapiens
Source: Harmonizome dataset PFOCR Pathway Figure Associations 2024
Set type: pathway
Association: protein-pathway associations extracted from figures in published literature
Measurement: association by literature curation

TLR signaling and the role of epithelium in corneal innate defense (Pathway Figure Optical Character Recognition, )

Genes (15):
LTA, IK, TLR4, TLR7, TLR5, IRF7, MYD88, IRAK4, TLR8, TLR3, TRAF6, TLR9, ICAM1, MAL, IRF3

Study: PMC2666381
Link: https://pfocr.wikipathways.org/figures/PMC2666381__F1.html
